Organism: Schizosaccharomyces pombe
Source: Gene Ontology annotations
Aspect: biological process
Evidence codes: IMP mutant phenotype

Genes annotated directly (5):
- mei4 (DNA-binding forkhead transcription factor, meiotic Mei4): involved in, IMP PMID:25492408; IMP PMID:26804917
- mei2 (RNA-binding protein Mei2): involved in, IMP PMID:24741065; IMP PMID:7520368; IMP PMID:9062192
- mei3 (meiosis inducing protein Mei3;protein Mei3): involved in, IMP PMID:30089908; IMP PMID:3034608; IMP PMID:3357510; IMP PMID:8945514
- nuc2 (anaphase-promoting complex TPR lobe subcomplex subunit Apc3): involved in, IMP (happens during cellular response to nitrogen starvation) PMID:7622618
- mat1-Mi (M-specific transcription factor Mi): involved in, IMP PMID:30089908

GO term: cell cycle switching, mitotic to meiotic cell cycle
The process in which a cell switches cell cycle mode from mitotic to meiotic division.
Identifier: GO:0051728
Synonyms: conversion to meiotic cell cycle; entry into meiotic cell cycle; initiation of meiotic cell cycle
Parent terms: is a negative regulation of mitotic cell cycle; is a positive regulation of meiotic cell cycle; is a cell cycle switching
